# ZNF346 (zinc finger protein 346)

Organism: Homo sapiens
Source: ChEA3 tissue library, prostate
Content: genes co-expressed with the factor in samples of this tissue

Co-expressed genes (300):
GS1-124K5.2 ZNF250 TSEN2 CCDC157 ZFPM2 TRIM73 TTC16 RPH3A EXOG ACP7 TMEM67 SCLY SLC52A1 PNPLA1 SFXN5 ARIH2OS TFAP4 CEP89 RP11-454F8.2 ZC3H12D IGHVII-28-2 AL365202.1 FBXW12 DRC3 CTC-281F24.3
ZNF101 USHBP1 SLC1A6 OPRM1 NUGGC IGSF5 ZNF540 CFAP221 TTC34 AJAP1 MORN1 FAM181B CIMIP5 RP11-44F14.1 LRRC2 ELAVL4 BSND ONECUT3 MORN3 CCDC142 ZRANB3 FCHO1 CMSS1 RNF216P1 LRRC74B
ZKSCAN5 DBF4B KCNA7 MPL GAPDHP33 TMEM213 ILKAP CXXC1P1 ABCB9 NME6 GPLD1 PCDHGA8 RP11-111M22.2 POLN ZNF619 CIDECP1 PRDM7 DNAAF6 RP11-74M13.4 IDO2 HECW2 SLIRP-OT1 DPF1 PNPLA4 CD28
CELF3 MT1XP1 SNTG1 TNFRSF9 RPL21P135 RP11-483G21.3 RP11-229P13.2 CD209 SLC7A14 DNAH7 DYNLT5 FAM106A C20orf144 HAUS8 DENND2A FAM178B ZFP42 RP4-591B8.2 RP11-426L16.10 HSPD1P6 RP11-687F6.4 C12orf60 TCEANC2 RP5-994D16.12 RP11-460G11.2
PRDX3P2 PRDM14 UTS2 IARS2P1 GRM6 ATG10 GEMIN8P4 UBE3D CCDC30 ZNF169 LSM11 IL12RB1 SLC30A8 HTR3B CLCN2 RPS6KL1 CACNG8 CCDC171 ZNF530 CPLX4 MTMR14 DDX11L1 PLCD4 AC243756.1 WDR31
PANO1 SIMC1 XCR1 DMAP1 AP5S1 TIPE1 CYB5R5 LIN28A EFCAB6 TLCD3B RP11-235D19.2 IRGM MYBPC3 IMPG2 DOCK8-AS1 NPAP1P2 PAX4 ANKS3 METTL8 RAD51D CROCCP3 RASGRP4 P2RX5-TAX1BP3 PDE6A TMEM78
CATSPER3 RP4-730K3.3 PTPN7 UBE2D3P3 PCBD2 P2RX4 PATE4 ZNF200 MYO3B PPP1R3F KRT8P45 SLC5A9 DNAI3 MYO15A FUT1 KIF6 CTCFL CIMAP2 DNAJC18 TMCO2 HSD3BP4 ZNF208 OTUD6A RP5-1000K24.2 TSACC
PMF1-BGLAP CD300LD RPL7P8 B3GALT1 PRDM5 ELMOD3 METTL2B CLCN3P1 TRMT2B RP11-2I17.1 THEM5 YWHAQP5 CYP21A1P NOL9 PINLYP ANKRD44 NIBAN3 METTL6 NANOGP1 AKNAD1 DBIL5P2 RP4-665N4.4 MEFV RAB37 MIB2
MYOM3 CLHC1 TMC2 CDKL3 MLANA RP4-803A2.2 TMEM221 SLC27A5 METTL21EP AC010886.2 APOC1P1 MAGEB10 TTBK1 RPS26P15 RP11-201O14.1 MYH7B ZNF333 RP11-4K3__A.3 HCAR1 METTL22 AC016142.1 AC104981.1 AL133335.1 FADS6 PGAM1P11
ZNF557 ACSF3 HAP1 NAP1L4P1 AC000367.1 ZNF670-ZNF695 S100A5 SYCP1 ZNF695 DGKG ZNF713 LRRD1 AC156455.2 C2CD4D AGMAT CTC-539A10.7 KCNIP1 CCDC28B VRTN RP11-293K19.1 L1TD1 ATCAY KIAA1755 FNDC7 AL049794.1
LRRC71 SNHG28 SLC9B1 AC073333.1 EIF2S2P5 PADI4 NTRK1 RBFOX3 SPATA6L RBM15 SLC14A2 FGGY STRC TRAPPC12 SMYD4 RP4-713B5.2 AC242988.1 BBS5 CRCP CNTN2 RPP14 SLC2A14 DLGAP3 INKA2 KRT18P57
HSD3B2 CROCCP2 IQCC RP3-476K8.4 CC2D2A TMPRSS11B CFAP97D1 SLC2A3P2 TMEM266 POC1B ABCA9 ANKRD55 DRC9 TPRXL CAGE1 FOXI3 RNFT2 TTC7B FABP2 ACTG1P20 SCTR SPEF2 GSDMA SNTN RP11-5P18.1
